dorsal/ventral axis specification
Gallus gallus, Gene Ontology annotations

The establishment, maintenance and elaboration of the dorsal/ventral axis. The dorsal/ventral axis is defined by a line that runs orthogonal to both the anterior/posterior and left/right axes. The dorsal end is defined by the upper or back side of an organism. The ventral end is defined by the lower or front side of an organism.

Identifier: GO:0009950
Synonyms: dorsal-ventral axis specification; dorsoventral axis specification
Parent terms: is a axis specification; part of dorsal/ventral pattern formation
Child terms with annotated genes: zygotic specification of dorsal/ventral axis (1); polarity specification of dorsal/ventral axis (2)
Aspect: biological process
Evidence codes: IEA electronic annotation

Genes annotated directly (1):
- SFRP1 (secreted frizzled related protein 1): involved in, IEA

Further genes annotated to more specific terms (3):
BMP4 SHH SMAD6
